Organism: Homo sapiens
Source: ChEA3 tissue library, prostate
Content: genes co-expressed with the factor in samples of this tissue

Co-expressed genes (300):
TYK2 ZFP41 AP5Z1 LZTR1 SLC38A10 AGAP3 ARFGAP1 PPP2R3B TTYH3 DNM2 ZMIZ2 LIME1 TMEM259 ZFTRAF1 TAF1C CC2D1A HGS NPEPL1 CTBP1 SKIC2 INTS1 GIGYF1 ABHD17A RFNG ZNF865
MAP3K11 RTEL1-TNFRSF6B PCNX3 CPSF1 STXBP2 BRAT1 CNOT3 SHARPIN REXO1 ZC3H3 ANAPC2 ARHGEF1 FZR1 NPLOC4 ZDHHC8 MED15 ENGASE CUEDC1 AKAP17A MAP2K7 SIRT7 POFUT2 RANBP3 TOP3B FBRSL1
CEP170B SCAF1 RECQL5 DPH7 CHPF2 MAP3K10 FHOD1 CSNK1E MED25 TEPSIN CAPN15 KLC2 PPP6R1 GAK ANKRD13D MAFK IKBKG ULK1 ABCC10 SLC35H1 PFKL PLEC MICALL2 PPP1R16A MUS81
FAAP100 ATP13A1 TSNARE1 LMF2 PTPN23 OGFR RTEL1 MFSD12 RBCK1 ZNF444 KMT5C UCKL1 HDAC10 SBF1 RAVER1 ZNF282 CACTIN LAMA5 SGSH NBEAL2 PCED1A SETD1A ASPSCR1 LRCH4 EML3
MTA1 TMEM86B RAB11B ZNF316 EXOC7 DBNL ZNF512B PABPC1L AGRN LRRC14 GAA ARHGAP45 SIPA1 PRKCSH RHPN1 PXN PRR12 BTBD2 UNK KMT2B ANO8 VARS2 TMEM94 ZNF335 ATG2A
ARHGEF18 PACS2 CSNK1G2 E4F1 GET4 CSNK1D ZNF76 ARRDC1 MAP2K2 EHMT2 SLC75A1 TUBGCP2 TNRC18 SCRIB BCL9L UPF1 NDOR1 CCDC9B FASTK BCAR1 XYLT2 CYBC1 LEMD2 SLC26A6 CENPT
PNPLA6 RP11-274B21.3 QTRT1 LIMK1 EPHB4 ZNF787 RHBDF2 POLRMT TUBGCP6 CARD19 PTOV1 PNKP TSC22D4 PILRB MOGS FMNL1 MAF1 SNX8 SPPL2B GPR137 ATXN2L PDXK PIGQ TELO2 MYH9
FBRS ZYX MAP1S MAPK8IP3 ENTPD6 FHIP2B GGA3 XRCC3 OSBPL7 AP2A1 SLC12A9 CAMTA2 TSPAN4 ABCB8 SBNO2 IDUA CTB-50L17.10 ATG4B BRF1 GNA12 GIPC1 TMEM175 PPP1R26 HDAC7 ZNF358
LOXL2 APBB3 TMUB1 TAFAZZIN ZNF579 TESK1 TJAP1 NOXA1 PRKRIP1 MYEOV UBALD1 FBXL6 GPT PIEZO1 SNAPC4 DUS1L HSF1 RPS6KA4 EPS8L2 NCOR2 KRABD3 INPP5E BMP1 DHX34 MGAT1
TNK2 MZF1 LENG8 RPTOR TRAPPC14 PHRF1 PGS1 FLYWCH1 ARHGAP27 RHOT2 TMEM184B CTTN CDC42EP1 DAPK3 SH3GL1 CTDP1 PLXNB3 DUS3L RP11-274B21.4 EVI5L CDC37 MCRIP1 ZNF783 SH2B1 ADCK5
MICAL3 DCAF15 SLC38A12 EXOC3 CUL9 RARA TRIM65 PKN1 BAG6 KIFC2 SLC33A2 SNRNP70 LPIN3 TFE3 GPS1 ACBD4 TIGD5 PIN1 STRN4 PRKACA GPSM1 CDK10 SCRN2 STX1A CUL7
MYO9B TCIRG1 ZNF768 D2HGDH NR1H2 ADAMTS13 ADGRE5 ARAP1 NCKIPSD LSR CHPF ILF3 GRK2 MGAT5B COL18A1 SLC4A2 PKD1P1 SLC26A11 ZNF628 EGLN2 YJU2B TBC1D10B INPPL1 GBA2 ZSWIM8

Transcription factor: GLI4 (GLI family zinc finger 4)
